Organism: Homo sapiens
Source: Harmonizome dataset HMDB Metabolites of Enzymes
Set type: metabolite
Association: protein-metabolite associations by manual literature curation
Measurement: association by literature curation

Genes (34):
- MTTP (microsomal triglyceride transfer protein)
- PLB1 (phospholipase B1)
- LIPA (lipase A, lysosomal acid type)
- DGAT2 (diacylglycerol O-acyltransferase 2)
- PNPLA3 (patatin like domain 3, 1-acylglycerol-3-phosphate O-acyltransferase)
- MOGAT1 (monoacylglycerol O-acyltransferase 1)
- APOA5 (apolipoprotein A5)
- CPT2 (carnitine palmitoyltransferase 2)
- APOB (apolipoprotein B)
- MOGAT2 (monoacylglycerol O-acyltransferase 2)
- LIPF (lipase F, gastric type)
- MOGAT3 (monoacylglycerol O-acyltransferase 3)
- CETP (cholesteryl ester transfer protein)
- CPT1A (carnitine palmitoyltransferase 1A)
- CD36 (CD36 molecule (CD36 blood group))
- LIPC (lipase C, hepatic type)
- DGAT1 (diacylglycerol O-acyltransferase 1)
- CES1 (carboxylesterase 1)
- CPT1B (carnitine palmitoyltransferase 1B)
- P4HB (prolyl 4-hydroxylase subunit beta)
- PNPLA4 (patatin like domain 4, phospholipase and triacylglycerol lipase)
- SLC27A1 (solute carrier family 27 member 1)
- MGLL (monoglyceride lipase)
- LIPG (lipase G, endothelial type)
- PNLIPRP1 (pancreatic lipase related protein 1)
- LPL (lipoprotein lipase)
- APOE (apolipoprotein E)
- APOC3 (apolipoprotein C3)
- CEL (carboxyl ester lipase)
- PNLIPRP2 (pancreatic lipase related protein 2 (gene/pseudogene))
- LIPE (lipase E, hormone sensitive type)
- APOA1 (apolipoprotein A1)
- APOA4 (apolipoprotein A4)
- PNLIP (pancreatic lipase)

Gene set: TG(16:0/18:3(9Z,12Z,15Z)/18:3(9Z,12Z,15Z))
Link: http://www.hmdb.ca/metabolites/HMDB44494
